GTF3C3 (general transcription factor IIIC subunit 3)
Homo sapiens, RegNetwork

Targets (4):
GTF3C5 BRF1 DEDD2 TBP
